Organism: Homo sapiens
Source: ChIP-Atlas target genes
Method: ChIP-seq peaks within 1 kb of the transcription start site, averaged over public experiments; at most 1,000 genes are listed

Genes ranked by mean peak score (1000):
ZNF850, POLR2J3, USP31, TMEM94, PRR14, ALG1, RAI14, YWHAB, ASAP2, NRTN, AKR1B1, DHDDS, KATNB1, PPIP5K2, GIN1, MTF2, METTL3, HNRNPL, USP35, KCTD21, HLCS, ARK2N, WDR74, GAMT, ZNF652,
NDUFS7, BRWD1, SYNPO2, ZMPSTE24, PAXBP1, ZNF564, RBIS, MPC2, DCAF6, ACTL6A, DHX16, NAGPA, AURKAIP1, LRP6, PKM, SLX9, WIZ, RPL27, PLEKHG2, SF3A3, GBA1, ZNF181, ZNF304, COQ7, DNAJC9,
TFPT, PRPF31, ZNF688, MAN2C1, ING5, GTPBP3, ANO8, MECP2, COPS7A, ACTR3, UMAD1, OPLAH, RNPC3, ZNF461, ZNF571, ZNF540, THUMPD3, PAF1, NUF2, MED13, ITGB3BP, EFCAB7, GNB2, SIRT4, ZNF790,
TMEM147, SH3BGRL3, PEX39, GTF2H4, CCDC97, RBBP5, THAP10, LRRC49, ZNF566, PPP1CB, TMEM9, CFAP298-TCP10L, CFAP298, H4C15, H4C14, IL17F, KDM3A, SCN4B, DYNC2I2, ENDOV, PPP4R3A, TRDMT1, DNAJB4, ZBTB40, ABCB10,
HEXA, FRA10AC1, LUC7L, SIRT2, NFKBIB, AP1G1, GTF2H2C_2, GTF2H2C, ECI1, IBA57, YWHAE, NOL12, MAP3K5, POLR3B, SELENOH, JOSD2, CPPED1, ZNF576, IRGQ, ZNF470, SEC13, SAMD4B, STRADA, ZNF256, CHMP7,
HOXB13, MDGA1, RITA1, DDX54, MED23, RPS26, NOP16, HIGD2A, TMEM101, PLK3, SUGT1, KMT5B, ZFP1, KDM5C, ISOC1, EAPP, TMBIM4, GABPB2, FGD4, SSBP1, SPNS1, BRPF1, SLC24A1, INTS14, DDX41,
TRIP4, SEC11A, ZFP14, PSMC4, SMG5, PIP4K2B, DRG2, TARS3, FAAP24, CEP89, ZBTB18, CNOT3, CBLL1, CNIH3, NBPF1, BLTP3A, ZNF549, ZER1, FAM133B, SCNM1, LYSMD1, STOML1, IRAK1BP1, SCAND1, MRPS31,
ZNF335, SETD1A, TMEM222, ZNF575, ZNF221, PDE8A, ZBTB45, CCDC59, PWP2, LOC102724159, CNOT1, STX4, WHR1, SLC35E2B, DXO, ZNF45, PDE4D, TUFM, SH2B1, MLST8, TEFM, AP2A1, ZSCAN22, VPS33A, P4HB,
RPS19, TTC33, EXOSC8, ALG10B, ZNF687, TMEM242, PRR19, PAFAH1B3, ZBED8, PGGT1B, ZNF233, SMG7, HAGH, FAHD1, NUDCD3, MRPL54, APBA3, PPP6R1, CZIB, CUEDC2, RBM42, DSTYK, ENDOG, SMG9, EIF1AD,
BANF1, RNASEH2A, BMS1, REXO4, CAPNS1, MARCHF8, IPO4, ZKSCAN2, VPS50, RSPH3, PDE12, HEPACAM2, ZNG1A, WDR62, THAP8, GTF2H2, TMEM41A, ZNF260, DNAJC28, VTA1, NMBR, ZNF829, ZNF568, SUPT7L, SLC4A1AP,
LSR, ITFG2, CPLX2, CERCAM, LYST, POFUT3, DNAJB12, UBE2Q1, REX1BD, LTN1, THAP1, PSMB8, TM9SF4, PEMT, ICE1, TBL3, SMIM10L1, PRH1-TAS2R14, YBEY, MFAP3L, MCM3AP, KLHL27, CDK11A, ZNF771, SNAP91,
DMAP1, SDHAF3, MDM4, CRELD2, ALG12, RPS14, SNAP47, RBL1, MRPS23, JMJD4, RABGAP1L, C17orf75, GTF3C5, CLCN3, TTC3, PIGP, PHIP, PSMD8, SKIC2, RABEP1, PHLDA1, NELFE, PEF1, MRPL38, TBCB,
POLR2I, POC5, PIH1D2, NKAPD1, AARS2, SLC33A1, USP17L5, USP17L30, USP17L29, USP17L28, USP17L27, USP17L26, USP17L25, USP17L24, TACO1, ZNF302, ADAT1, HAUS5, ROBO3, EFTUD2, DCT, DNAAF19, PPP4R3B, CABLES2, BORCS5,
BCAP29, RPL37, RAB11A, IST1, GBF1, DISP3, C19orf25, ZNF501, LIG4, LHFPL5, ABHD13, SFSWAP, CREM, WDR36, TAF13, SNX15, NR1H3, ACP2, STX16, NUS1, ABCF3, SMIM8, UBE2I, PEX3, GINS3,
BAX, ADAT2, OTUD7B, CEP41, ZNF408, PAFAH2, LMAN2, ARHGAP1, SLC38A12, NAT9, ZNF846, SIVA1, DIDO1, DARS2, CENPL, SPRING1, RNFT2, DAXX, CLPTM1, GPSM3, ARIH1, TSC22D4, TBC1D13, RFFL, HEMK2,
LRRC37A3, KPTN, ADPGK, ZNF497, TM2D3, PSMB5, POLR3G, MBLAC2, TTLL12, TANK, ADPRS, ZNF391, GORASP2, PHF5A, ECE1, ACO2, MFNG, LZTR1, DPY19L4, BORCS7, BOLA1, BBS10, ZSCAN25, TIMM50, STX18,
DMAC2, SURF6, SAYSD1, POLR2C, LTV1, ISY1-RAB43, ISY1, HERC5, USP16, RABGGTA, TSFM, TRMO, VMA12, POLDIP2, PKD2L2, HDAC4, ZC3HC1, VPS35L, TNPO3, NDUFB7, ZNF511, WDR11, TUBGCP2, AMOTL1, UTP3,
MCM3, FBXO17, EIF2D, CLN3, SVOP, SCYL3, IER3, ISOC2, DYNLRB2, CMSS1, TSLIG1, TIMM22, SLC22A4, RBBP4, FBXO31, BLOC1S5, MAP4K1, FZD5, FOXO3B, EIF3K, CDIPT, HINT3, ZDHHC6, VTI1A, VPS13B,
COQ8A, ADRM1, TRAF4, SRCAP, RCAN1, PPP1R11, LOC730183, SEC23B, ATXN7L3B, TMEM17, PRSS27, FOXRED2, TPK1, RPS20, NELFA, CYREN, DNAH2, ALG10, HMGN4, CCT8, SLC30A5, NUBP1, DPH7, ANTKMT, UFD1,
TANGO6, PROCA1, DDX59, CDC45, TTPAL, IRF9, CFAP263, MTRFR, ARHGAP19, R3HCC1, PYCR2, TMEM131, TIGD6, HMGXB3, TUBG1, SMAD5, RETREG3, ZNF529, COG2, CDK5RAP1, ZNF565, ZNF146, LAMP1, YTHDF2, TAS1R1,
NOL9, DPP9, DERL3, CDK12, CCNC, TTI2, SLC39A8, CRKL, CNPY3, IFT38, ASPH, ZNF793, ZNF274, MED18, GRIN3B, FOXD2, MTG1, MTF1, DRC8, CSTF1, AURKA, ASAH2B, CD320, ACBD6, KDM1A,
ZNF546, ZNF284, FAN1, ERCC6, BCL2L1, ZNF862, PRKAB2, IFT52, CHD1L, CCAR2, NME1-NME2, NME1, ILF2, FBXO27, CYP20A1, ULBP1, JOSD1, BLOC1S1, PLD3, C19orf47, DHRS13, DDAH2, CDK5RAP3, UNK, MLF2,
CYTH1, CYB561D1, CCDC174, PGLS, ELP5, CTDNEP1, COX16, CDK5RAP2, ASH2L, TTC4, TMEM63A, PDXDC1, MRPL40, HIRA, TRIM45, RAMAC, ING4, DMKN, COMMD2, CDK7, WDR24, SRSF11, SNRPB, SMG8, RBSN,
MVK, LRRC40, PRC1, MRPL39, MED20, CCDC38, BYSL, AMDHD1, SIRT6, LLGL2, FNTA, ANKRD24, WDR70, ZNF180, RAB11B, NAGK, CDK4, ZNF627, ZNF383, ZFP30, TMEM168, SFXN2, RBM45, PMF1-BGLAP, PMF1,
BTN3A2, ARL3, ANKRD36C, NOL8, LARS2, GPATCH1, CENPP, WASHC2C, SEC22A, LOC101927572, GFRA3, CLTC, ATP6V0D1, ALKBH6, TRMT2A, TMEM219, SARS2, RANBP1, PPP1R12A, PCID2, NEURL2, MRPS12, CUL4A, CTSA, C6orf89,
RPS12, NMNAT1, MOB4, MEMO1, LZIC, KLHDC10, IFI44L, CASC3, SNRNP35, SLCO4A1, PTOV1, MTIF2, METTL1, EEF1AKMT3, TSEN15, TEF, PCMTD2, BRIX1, ZBTB9, TBP, PSMB1, FBXO7, CDCA4, ZNF624, ZNF428,
NR2F1, L3MBTL1, CACTIN, AMACR, SMIM12, SDCCAG8, PARP2, DESI2, CSTF2T, CEP170, C2CD5, ATP5MC3, WASF2, VPS11, SPDYE14, SPDYE10, CFAP410, ZNG1B, ALG14, TP53BP2, MANBAL, GSTA4, GRN, CLK3, RGS7,
HACL2, CDKL2, C7orf25, CLCC1, ZNF518A, ZNF417, TIGD1, RBM28, PEPD, EIF4E2, CMTR2, PIPOX, INTS2, DLC1, ZNF48, PAK4, KCTD5, HSPE1-MOB4, HSPE1, HSPD1, DNAJC25-GNG10, DNAJC25, LOC102724594, U2AF1, OSBPL7,
MTMR9, DBP, RRP1B, HSF2BP, HMGA2, HAX1, DPP8, CACFD1, STMND1, KMT2B, IFNAR1, FBXL17, CPN2, CAMLG, ZNF226, ZNF133, HES3, DTWD2, RSRP1, OSTM1, NUP133, DCTN4, CASP7, ZNF596, TNIP1,
TMED1, RMND5B, KMT2D, JMJD1C, IPO13, CFAP20, YJU2, OPN3, MAN2A2, KIF1C, INCA1, CHML, CCDC88A, BAZ2A, TUT7, NSUN4, ZNF668, ZNF646, RRP15, HNRNPA1L2, CREBL2, CCNT1, SUPT5H, SNRPE, MLEC,
MAGOHB, DCLRE1B, AP4B1, ZNF700, TXNL4B, SNAPC5, SAXO2, EFL1, DHX38, DHRS4, CLPP, AP2B1, ZFP64, BDP1, AP3M2, PSMF1, PSMA1, SLC68A1, EXO1, CAND1, C1orf174, ZNF567, SLC25A6, PHB2, LNPEP,
CGGBP1, C3orf38, PSD, PBK, DCAF7, ZFP69B, FYRD1, POR, MYL12A, MRPS14, DCLK1, USPL1, STING1, SCAMP3, HMGB1, EMX2, CUTA, ODAD1, ZNF224, PSMG1, POGK, TSLIG3C, ZNF227, USE1, TMEM179B,
LSM2, CSTB, ARMH3, ZKSCAN4, TLR5, GABPA, ATP5PF, ATAD3A, ZNF165, RMND1, GFOD2, C1orf53, BCAT2, DCPH1, ADPRHL1, YPEL3, VWA7, NOC4L, LINGO1, INKA2, FCHSD2, DDX51, DDX20, RIMOC1, ZGPAT,
YAP1, VPS52, TCHP, SLC35A1, SHROOM1, RPS18, PRPF18, POLG, CEP350, ARFRP1, AP3B1, TMEM259, SRGAP1, SLC35H1, HSP90AA1, ZNF446, WBP2, UIMC1, TDRD7, TBC1D19, SENP1, RPL5, PFKM, NRBF2, LIN54,
ELAC1, BNIP1, ZNF585A, TAB3, SPRYD7, SHKBP1, RTEL1, RPA2, HEMK1, EIF5A, CUL7, AAAS, ZNF527, ZNF282, TRUB2, TOE1, SEM1, PIP4P1, PDZD2, MUTYH, MUS81, GCFC2, COX7A2, COQ4, CIZ1,
BAG6, ATR, RGL2, PSMD3, FXYD3, ECHDC1, WASHC2A, TTC23L, PCBP2, HIRIP3, HASPIN, SYCP2L, SLC35B3, PLPP1, NFKB2, MTHFD1L, CDC73, ZNF613, TVP23B, SYS1, SPAG4, REPS1, PDE4C, ZNF286A, TFPI2,
MTRES1, LOC112694756, INTS12, GSTCD, VPS26C, STAT3, PPM1D, PFKL, NUDT15, MUC1, MRPL55, KCNAB2, TECR, SMIM14, NME7, DNAJB1, BLZF1, TMC7, SYNRG, GDAP1, GAA, ZSCAN26, ZNF2, TUBGCP5, TSTD2,
OVCA2, NVL, NUTF2, NCBP1, CENPT, ABCA5, RFX1, PPIH, LRCH4, HNRNPH1, FBXO24, WTAP, UFC1, TRIOBP, SOD2, POLE4, OTULIN, NSMCE4A, NFKBIL1, NEIL1, DCAF10, ATP6V1G2, ZFP82, ZBTB8B, PALB2,
FAM151B, DCTN5, ATG101, WASHC5, NSMCE2, KLHL12, EPRS1, COMMD4, UBAP2, PROSER3, NDUFB2, HERC3, ANKRD13A, ZZEF1, SULT1C2, RUFY2, EPS8, CYB5D2, ALDOA, SPEF2, SELENOW, RPF1, RAD52, MTR, LAMTOR5,
INSM2, ODAD2, SYTL1, MOB3A, MEGF8, IZUMO4, ECH1, ZNF382, SNX3, SLC7A6OS, SKP1, PRMT7, MAFG, JMJD8, H4C4, GINS1, MRPL3, LUC7L2, FMC1-LUC7L2, FMC1, DHX40, DEPDC1B, CHCHD3, ATG5, ACYP2

Factor: ZNF561 (zinc finger protein 561)
